Curated Gene Ontology annotations of one organism
Evidence codes: IDA direct assay; IMP mutant phenotype; IPI physical interaction; ISS sequence or structural similarity

alkane 1-monooxygenase activity (molecular function, GO:0018685)
- alkB1 (Alkane 1-monooxygenase 1): enables, IMP PMID:14871203; enables, IDA PMID:14871210
- alkB2 (Alkane 1-monooxygenase 2): enables, IDA PMID:19953301

flavin adenine dinucleotide binding (molecular function, GO:0050660)
- rubB (Rubredoxin-NAD(+) reductase): enables, ISS

glycerol kinase activity (molecular function, GO:0004370)
- glpK (Glycerol kinase): enables, ISS

identical protein binding (molecular function, GO:0042802)
- ABO_1668 (Ion transport domain-containing protein): enables, IPI with UniProtKB:Q0VNY2 PMID:21746903

protein homodimerization activity (molecular function, GO:0042803)
- hemF (Oxygen-dependent coproporphyrinogen-III oxidase): enables, ISS

rubredoxin-NADP+ reductase activity (molecular function, GO:0015046)
- rubB: enables, ISS

alkane catabolic process (biological process, GO:0043448)
- alkB1: involved in, IDA PMID:14871210
- alkB2: involved in, IDA PMID:19953301

glycerol metabolic process (biological process, GO:0006071)
- glpK: involved in, ISS

Organism: Alcanivorax borkumensis SK2
